Set: filtration
Species: Homo sapiens
Database: Harmonizome dataset GeneRIF Biological Term Annotations
Set type: biological term
Association: gene-biological term associations from literature-supported statements describing functions of genes
Measurement: association by literature curation

Genes (74):
ABCB1, ACE, ADD1, ADIPOQ, ADIPOR1, ADIPOR2, ADRB2, AGER, AGT, ANGPT2, APOE, ARHGEF4, B2M, CALCA, CCL2, CD14, CLCN5, CLCNKA, CRP, CST3, CYBA, DEFB1, EDN1, EPO, FGF23,
GHRL, HAMP, HMGB1, HP, IGF1, IL18, IRS1, KCNMB1, KHDRBS3, KL, L1CAM, LACRT, LCN2, LEP, LGALS3, MAP2K6, MIR192, MMP2, MYO1C, NOS1, NPHS1, NPHS2, NPPA, NPPB, PON1,
PRL, PTGDS, PTH, RETN, SEPTIN8, SERPINF1, SLC22A8, SOCS3, SOD1, SOST, SPINK1, SPP1, TEK, TF, TFF3, TGFB1, TXN, UMOD, UTS2, UTS2B, UTS2R, VDR, VIM, WTIP
